# Decreased stool elastase level

Organism: Homo sapiens
Source: Human Phenotype Ontology gene annotations

Reduced amount of pancreatic elastase in the stool. This feature may be observed with pancreatic insufficiency.

Genes with this phenotype in their diseases (1):
- RNU6ATAC (RNA, U6atac small nuclear): Mendez-Johnson immunoneurologic syndrome (OMIM:621585, 1/1)

Genes in whose patients this phenotype was looked for and not seen (1):
- FLT3LG (fms related receptor tyrosine kinase 3 ligand): immunodeficiency 125 (OMIM:620926, 0/2)

Identifier: HP:0034469
Synonyms: Elastase low in stool
Parent terms: is a Abnormal stool composition
